GO term: endocytosis
Species: Candida dubliniensis CD36
Database: Gene Ontology annotations
Description: A cellular process in which cells take up external materials or membrane constituents by the invagination of a part of the plasma membrane to form a new membrane-bounded vesicle.
Identifier: GO:0006897
Synonyms: endocytic import into cell; vesicle endocytosis
Parent terms: is a import into cell
Child terms with annotated genes: receptor-mediated endocytosis (5); endocytosis, site selection (1)
Aspect: biological process
Evidence codes: IEA electronic annotation

Genes annotated directly: acts upstream of or within, IEA (12):
- SEC8 (exocyst subunit)
- UBP13 (ubiquitin-specific protease)
- VPS27 (ESCRT-0 subunit protein)
- CD36_26080 (uncharacterized protein)
- RVS162 (Rvs162p)
- SAC6 (fimbrin)
- ARC18 (Arc18p)
- CD36_21920 (uncharacterized protein)
- PIN3 (Pin3p)
- ACF2 (Acf2p)
- CD36_08340 (uncharacterized protein)
- ARP2 (actin-related protein 2)

Further genes annotated to more specific terms (6):
- CD36_40640 (uncharacterized protein)
- CD36_07070 (uncharacterized protein)
- HOF1 (formin-binding protein)
- CD36_00870 (uncharacterized protein)
- CLC1 (Clc1p)
- BZZ1 (Bzz1p)
